PCGF2 (polycomb group ring finger 2)
Homo sapiens, TransmiR v3, literature

Activated microRNAs (1):
- hsa-mir-205: PMID 23474752
